Gene list: galactosyltransferase activity
Species: Homo sapiens
Database: Harmonizome dataset GO Molecular Function Annotations 2025
Description: Catalysis of the transfer of a galactosyl group to an acceptor molecule, typically another carbohydrate or a lipid. (Gene Ontology, GO_0008378)
Link: http://amigo.geneontology.org/amigo/term/GO:0008378
Set type: molecular function
Association: gene-molecular function associations from curated gene annotations
Measurement: association by literature curation

Genes (11):
- A3GALT2 (alpha 1,3-galactosyltransferase 2)
- A4GALT (alpha 1,4-galactosyltransferase (P1PK blood group))
- B3GALT6 (beta-1,3-galactosyltransferase 6)
- B3GNT6 (UDP-GlcNAc:betaGal beta-1,3-N-acetylglucosaminyltransferase 6)
- B4GALT1 (beta-1,4-galactosyltransferase 1)
- B4GALT2 (beta-1,4-galactosyltransferase 2)
- B4GALT3 (beta-1,4-galactosyltransferase 3)
- B4GALT4 (beta-1,4-galactosyltransferase 4)
- B4GALT5 (beta-1,4-galactosyltransferase 5)
- B4GALT6 (beta-1,4-galactosyltransferase 6)
- B4GALT7 (beta-1,4-galactosyltransferase 7)
